Gene list: 15637295-Table5
Species: Homo sapiens
Database: Harmonizome dataset GeneSigDB Published Gene Signatures
Study: PMID:15637295
Link: http://genesigdb.org/genesigdb/signaturedetail.jsp?signatureId=15637295-Table5
Set type: PubMedID
Association: gene-PubMedID associations by PubMedID of publication reporting gene signature
Measurement: association by data aggregation

Genes (38):
UGT2B4, CSE1L, CAV1, KPNA1, UGT2B15, LDHA, MT1F, KNTC1, SLC7A5, SMN1, VHL, PIM1, AMD1, MT1E, MYBL1, NPY1R, DDX11, HMOX1, PIGH, BNIP3, TFF3, RAB31, UGT2B7, KRT15, POLR2E,
P4HA2, RASSF1, ANOS1, OLFM1, GLA, CRAT, ISG20, IL1RN, MUC5B, KRT19, LIG1, RLN2, ZFP36L1
